MP_DECREASED_GONADOTROPH_CELL_NUMBER
Mus musculus, MSigDB 2026.2.Mm, Mammalian Phenotype Ontology

reduced number of the anterior pituitary cells that can produce both follicle stimulating hormone (FSH) and luteinizing hormone (LH)

Exact source: MP:0008335

Members (11):
Drd2 Irs2 Lhx3 Lhx4 Nr5a1 Nsmf Otx2 Pitx1 Pitx2 Smpd3 Wnt4
